# WP166 Apoptosis Modulation by HSP70

Organism: Mus musculus
Source: miEAA, miRWalk Pathways mature

microRNAs (18):
mmu-miR-223-3p, mmu-miR-17-5p, mmu-miR-503-5p, mmu-miR-7b-5p, mmu-miR-541-5p, mmu-miR-136-5p, mmu-miR-340-5p, mmu-miR-181a-5p, mmu-miR-155-5p, mmu-miR-134-5p, mmu-miR-425-5p, mmu-miR-24-3p, mmu-miR-124-3p, mmu-miR-30e-5p, mmu-miR-181b-5p, mmu-miR-133a-3p, mmu-miR-146a-5p, mmu-miR-19b-3p
